Transcription factor: HOXC12 (homeobox C12)
Species: Homo sapiens
Database: ChEA3 tissue library, pancreas
Content: genes co-expressed with the factor in samples of this tissue

Co-expressed genes (300):
FOXO1B, PSMC4, PRR35, HMX3, HOXC10, PAF1, TIMM50, MED29, HOXC13, VAX1, HMX2, AKT2, TMEM278, RP11-126O22.1, TBX1, CTB-14A14.2, RP11-71B7.1, HHIPL2, FBL, CYB5R2, BARX1, HOXC11, SUPT5H, RP1-302G2.5, ESX1,
ZNHIT6, ELOVL2, RPS16, FBXO17, ATF5, ZNF780B, CARD18, H3P4, HTR1B, DDX43, CEND1, MYBL1, EIF3K, RP11-125H8.1, RP11-501C14.7, EIF4G2, FBXO27, ANKRD63, ACOT12, RRM2, PAX2, RFLNB, PRAME, GNA12, KIF25,
AVPR2, OR2AG2, MCOLN2, KCNQ5, CTPS1, POLR1E, AC008427.2, CCT6A, SAMD4B, CLTA, RP11-561N12.5, TPX2, SLC10A4, RGS20, CIMAP1D, ZNF878, RBM24, LRRC14B, NXN, CGAS, CCDC63, MT1L, B4GALNT1, TP53TG3B, CEP55,
KRR1, OOEP, RPSAP65, TRIM6, RP11-561N12.6, RP11-145E5.5, ARHGAP11A, RP11-55J15.2, INHBB, EID2, CBX3, UBE2S, MELK, DDIAS, NFKBIB, SLC35F2, MED15P5, RP11-146E13.5, ATP8B3, KIF4A, CA8, RP11-834C11.12, EFHD1, KHSRPP1, AC114776.1,
PITX3, PABIR2, BTG4, MRPS12, TYMS, CIP2A, CENPI, RPL29P23, PRR23A, ARHGAP29, CABYR, DLX2, HERC4, RP11-243J16.8, SATB2, WT1, EIF3B, OSTM1, CYP26C1, CTD-2006C1.10, DRAP1, ASCC1, CEP20, RP11-494O16.3, SNX18P7,
SPDL1, FHL2, NIPA1, TP53TG3C, RP13-766D20.1, FAM43A, DPY19L2P1, RP11-654E17.2, NRIP3, BNIP3P11, GPIHBP1, WDR76, RRS1, MFGE8, CDC7, CCP110, RBFA, FZD9, ALX4, DLL3, DLX3, HOXC6, RP11-126O22.11, CENPVL1, RP11-141O19.1,
RUMY2, OVOL3, RP11-126O22.10, EPB41L2, KCTD1, RPS6P8, PLEKHG2, BUB1, SGO2, PPP1R14A, VIM, RACGAP1, RP11-566K19.5, DNAJC9, U2AF2, LRRC8C, ANLN, PRIM2, RP11-126O22.7, GARIN2, KIF23, SPDYE20P, WBP1L, TCAM1P, BIRC5,
NEU4, RP11-126O22.9, PERP, ERCC6L, CDCA5, LA16C-60H5.7, ZNF239, BUB3, KLHL5, CEP85, NRG2, KCTD5, ALYREF, RP11-564D11.3, HOXB7, EIF3EP1, ACP7, LRFN1, GOLM2P1, SPAG5, RP11-126O22.2, GRHPR, AFAP1L2, ZNF546, CENPVL3,
SPDYE17, CRIPTOP7, AC013461.1, LXN, PRC1, HAPLN3, KRT32, NAP1L4, RP11-1223D19.1, GRK1, TTPA, MICB, BUB1B, EIF5A2, GBX2, RP11-216L13.21, HSPA8, RP11-38J22.2, BNIP3P17, GATA5, ADORA2B, DEPDC1, EPDR1, INPP5A, MT1DP,
RUMY4, NUP98, RP11-381E24.4, ARL6IP1, HJURP, SPMIP11, HNRNPA2B1, NSUN2, RP3-525L6.2, NOLC1, DYRK1B, FKBP1A, RNF182, CBL, ZNF804A, RP11-496I2.5, AC069257.6, RP11-435F17.3, RPL7P3, KPNB1, OIP5, PGAM1, ELMOD1, ITPRIPL1, NETO2,
CHD5, CCDC137, CHEK1, HNRNPF, RHPN2, FIGNL1, GINS1, CNTROB, CTD-2561J22.3, NF2, CHRNA10, ARHGAP19, SRSF2, MLNR, ECT2, ZWILCH, UTP18, PXN, CHORDC1, DUX4L9, KIF11, AC091180.1, ZNF215, DPY19L2P5, SMIM45,
OTUB2, BFAR, HSF2BP, IL31RA, AC004840.8, QTRT2, SLC29A1, GNG13, MRGBP, ZBTB24, RP11-126O22.8, PCDHB17P, C1QTNF12, AC069282.6, RP11-126O22.3, STEAP1B, C12orf56, MTFR1, SH2D5, RUMY1, OR1F2P, HYLS1, RASL11A, TSR1, AL590762.7
